Structure: pronephric glomerulus
Species: Danio rerio
Database: Alliance of Genome Resources curated wild-type expression
Description: Paired highly vascularized structures of the pronephros which are fused at the midline.  Responsible for blood filtration and begins to function between 40 and 48hpf.
Identifier: ZFA:0001557
Synonyms: pronephric glomera; pronephric glomeruli; pronephric glomus 
Parent terms: is a anatomical entity; is a multi-tissue structure; part of pronephros
Child terms with annotated genes: pronephric podocyte (17); pronephric glomerular capillary (3); pronephric glomerular basement membrane (2)
Aspect: zebrafish anatomy

Genes expressed here (50):
- angpt2b (angiopoietin 2b): (Pharyngula:Prim-5, RNA in situ) PMID:11500985
- bif1.1 (BMP-inhibitory-factor 1.1): (Larval:Day 5, RNA in situ) PMID:30837221
- cdh17 (cadherin 17, LI cadherin (liver-intestine)): (Larval:Days 7-13, RNA in situ) PMID:12049763
- clec11a (C-type lectin domain containing 11A): (Larval:Day 5, RNA in situ) PMID:33053358
- clic5b (CLIC family member 5b): (Hatching:Long-pec, RNA in situ) PMID:37848494
- col4a1 (collagen, type IV, alpha 1): (Larval:Day 4, RNA in situ) PMID:35716957
- col4a3 (collagen, type IV, alpha 3): (Larval:Day 4, RNA in situ) PMID:35716957
- col4a4 (collagen, type IV, alpha 4): (Larval:Day 4, RNA in situ) PMID:35716957
- colec11 (collectin subfamily member 11): (Hatching:Long-pec, RNA in situ) PMID:21258343; (Pharyngula:Prim-5, RNA in situ) PMID:21258343
- cxadr (CXADR cell adhesion molecule): (Hatching:Long-pec, RNA in situ) PMID:18062954; (Pharyngula:Prim-5, RNA in situ) PMID:18062954
- emp2 (epithelial membrane protein 2): (Larval:Protruding-mouth, RNA in situ) PMID:24814193
- etv4 (ETS variant transcription factor 4): (Hatching:Long-pec, RNA in situ) PMID:21184241; (Pharyngula:Prim-25, RNA in situ) PMID:21184241
- glis3 (GLIS family zinc finger 3): (Hatching:Long-pec, RNA in situ) PMID:30555422; (Larval:Protruding-mouth, RNA in situ) PMID:30555422
- hemgn (hemogen): (Hatching:Long-pec, RNA in situ) PMID:30097520
- hes4 (hes family bHLH transcription factor 4): (Segmentation:14-19 somites, RNA in situ) PMID:17257056
- inf2 (inverted formin 2): (Larval:Protruding-mouth, immunohistochemistry) PMID:26086034
- iqgap2 (IQ motif containing GTPase activating protein 2): (Hatching:Long-pec, immunohistochemistry) PMID:26154927; (Pharyngula:Prim-25, RNA in situ) PMID:26286209; 2 more
- kirrel1b (kirre like nephrin family adhesion molecule 1b): (Larval:Protruding-mouth, RNA in situ) PMID:20233749; (Pharyngula:Prim-5, RNA in situ) PMID:20233749; 1 more
- kirrel2 (kirre like nephrin family adhesion molecule 2): (Larval:Protruding-mouth, RNA in situ) PMID:20233749; (Pharyngula:Prim-15, RNA in situ) PMID:20233749; 1 more
- kl (klotho): (Larval:Day 5, RNA in situ) PMID:22885518
- lyz (lysozyme): (Larval:Day 5, RNA in situ) PMID:17477879
- mafba (MAF bZIP transcription factor Ba): (Hatching:Long-pec, RNA in situ) PMID:25556170
- magi2a (membrane associated guanylate kinase, WW and PDZ domain containing 2a): (Hatching:Long-pec, RNA in situ) PMID:25556170
- map3k15 (mitogen-activated protein kinase kinase kinase 15): (Hatching:Long-pec, RNA in situ) PMID:28327131
- ms4a17a.17 (membrane-spanning 4-domains, subfamily A, member 17A.17): (Larval:Day 4, RNA in situ) PMID:20186339
- myo1ca (myosin Ic, paralog a): (Larval:Protruding-mouth, RNA in situ) PMID:23715127
- myo1cb (myosin Ic, paralog b): (Larval:Protruding-mouth, immunohistochemistry) PMID:23715127
- nphp3 (nephronophthisis 3): (Larval:Day 5, RNA in situ) PMID:35946311
- nphs1 (NPHS1 adhesion molecule, nephrin): (Larval:Protruding-mouth, RNA in situ) PMID:22099175; (Larval:Protruding-mouth, RNA in situ) PMID:23324868; 20 more
- nphs2 (NPHS2 stomatin family member, podocin): (Larval:Protruding-mouth, RNA in situ) PMID:24337247; (Larval:Protruding-mouth, RNA in situ) PMID:22099175; 13 more
- nup133 (nucleoporin 133): (Larval:Day 4, RNA in situ) PMID:30894603
- osr1 (odd-skipped related transcription factor 1): (Hatching:Pec-fin, RNA in situ) PMID:17011543
- pals1a (protein associated with LIN7 1, MAGUK p55 family member a): (Larval:Protruding-mouth, immunohistochemistry) PMID:23027442
- pax2a (paired box 2a): (Segmentation:14-19 somites, RNA in situ) PMID:21871448; (Segmentation:10-13 somites, RNA in situ) PMID:21871448; 4 more
- plce1 (phospholipase C, epsilon 1): (Pharyngula:Prim-5, RNA in situ) PMID:19332147; (Larval:Protruding-mouth, RNA in situ) PMID:19332147; 2 more
- podxl (podocalyxin-like): (Hatching:Long-pec, RNA in situ) PMID:24224085; (Pharyngula:Prim-5, RNA in situ) PMID:24224085; 2 more
- ponzr1 (plac8 onzin related protein 1): (Hatching:Long-pec, RNA in situ) PMID:22274699; (Larval:Protruding-mouth, RNA in situ) PMID:22274699
- rp2 (RP2 activator of ARL3 GTPase): (Larval:Protruding-mouth, RNA in situ) PMID:26134862; (Hatching:Long-pec, RNA in situ) PMID:26134862
- septin15 (septin 15): (Hatching:Long-pec, RNA in situ) PMID:24496452
- septin6 (septin 6): (Pharyngula:Prim-15, RNA in situ) PMID:24469395
- shroom3 (shroom family member 3): (Hatching:Long-pec, RNA in situ) PMID:25273069
- st3gal4 (ST3 beta-galactoside alpha-2,3-sialyltransferase 4): (Hatching:Long-pec, RNA in situ) PMID:25534026; (Pharyngula:Prim-25, RNA in situ) PMID:25534026
- tbc1d8b (TBC1 domain family member 8B): (Pharyngula:Prim-5, RNA in situ) PMID:30661770
- usp40 (ubiquitin specific peptidase 40): (Larval:Day 4, immunohistochemistry) PMID:28148530; (Larval:Day 4, RNA in situ) PMID:28148530
- vegfab (vascular endothelial growth factor Ab): (Larval:Day 4, RNA in situ) PMID:17698971; (Hatching:Long-pec, RNA in situ) PMID:17698971
- wnt1 (wingless-type MMTV integration site family, member 1): (Pharyngula:Prim-5, RNA in situ) PMID:16344459
- wnt5a (wingless-type MMTV integration site family, member 5a): (Larval:Protruding-mouth, RNA in situ) PMID:25412793
- wt1a (WT1 transcription factor a): (Segmentation:14-19 somites, RNA in situ) PMID:23860396; (Segmentation:14-19 somites, RNA in situ) PMID:13679919; 39 more
- wt1b (WT1 transcription factor b): (Hatching:Long-pec, RNA in situ) PMID:16292775; (Larval:Protruding-mouth, RNA in situ) PMID:26157348; 2 more
- wtip (WT1 interacting protein): (Hatching:Long-pec, RNA in situ) PMID:23213452

Further genes annotated to more specific terms (11):
- apol1 (apolipoprotein L1)
- ephb2a (eph receptor B2a)
- foxc1a (forkhead box C1a)
- hey1 (hes related family bHLH transcription factor with YRPW motif 1)
- itga3b (integrin subunit alpha 3b)
- kdrl (kinase insert domain receptor like)
- kif21a (kinesin family member 21A)
- lhx1a (LIM homeobox 1a)
- tjp1a (tight junction protein 1a)
- vegfaa (vascular endothelial growth factor Aa)
- wnt2ba (wingless-type MMTV integration site family, member 2Ba)
